# Unverricht-Lundborg syndrome

Organism: Xenopus tropicalis
Source: Alliance of Genome Resources disease annotations
Evidence codes: IEA electronic annotation

A progressive myoclonus epilepsy characterized by onset between 6 and 13 years of age of action- and stimulus-sensitive myoclonus, tonic-clonic seizures with ataxia, and a mild cognitive decline.

Associated genes (1):
- cstb (cystatin B): implicated via orthology, IEA based on CSTB (Hsa), Cstb (Mmu)

Further genes annotated to more specific terms (1):
- prickle1 (prickle planar cell polarity protein 1)

Identifier: DOID:3535
Synonyms: Baltic myoclonic epilepsies; Baltic myoclonic epilepsy; Baltic myoclonus; Baltic myoclonus epilepsies; Baltic myoclonus epilepsy; Epilepsy, Progressive Myoclonic 1
Parent terms: is a progressive myoclonus epilepsy; is a Nervous System Heredodegenerative Disorders
Child terms with annotated genes: progressive myoclonus epilepsy 1B (1); progressive myoclonus epilepsy 1A (1)
